# prostate gland growth

Organism: Homo sapiens
Source: Gene Ontology annotations
Aspect: biological process
Evidence codes: IBA biological aspect of ancestor

The increase in size or mass of the prostate gland where the increase in size or mass has the specific outcome of the progression of the gland, from its formation to its mature state.

Genes annotated directly (1):
- PSAP (prosaposin): involved in, IBA

Further genes annotated to more specific terms (2):
FGFR2, SOX9

Identifier: GO:0060736
Parent terms: is a developmental process involved in reproduction; is a organ growth; part of prostate gland development
Child terms with annotated genes: prostate gland morphogenetic growth (2)
